Organism: Mus musculus
Source: miEAA, NPInter mature

microRNAs (11):
mmu-miR-181a-5p mmu-miR-181b-5p mmu-miR-181c-5p mmu-miR-181d-5p mmu-miR-1894-3p mmu-miR-18a-3p mmu-miR-18b-5p mmu-miR-300-3p mmu-miR-377-3p mmu-miR-710 mmu-miR-871-5p

microRNA set: Scamp2
